negative regulation of fibroblast growth factor production
Macaca mulatta, Gene Ontology annotations

Any process that decreases the rate, frequency or extent of the appearance of a fibroblast growth factor due to biosynthesis or secretion following a cellular stimulus, resulting in an increase in its intracellular or extracellular levels.

Identifier: GO:0090272
Parent terms: is a negative regulation of cytokine production; is a regulation of fibroblast growth factor production
Regulates: negatively regulates fibroblast growth factor production
Aspect: biological process
Evidence codes: IEA electronic annotation

Genes annotated directly (1):
- RGCC (regulator of cell cycle): involved in, IEA
